Organism: Homo sapiens
Source: Harmonizome dataset GO Biological Process Annotations
Set type: biological process
Association: gene-biological process associations from curated gene annotations
Measurement: association by literature curation

Genes (14):
AICDA ALKBH1 ALKBH2 ALKBH3 APEX1 APOBEC1 APOBEC2 APOBEC3C APOBEC3F FTO TDG TET1 TET2 TET3

Set: dna demethylation
The removal of a methyl group from one or more nucleotides within an DNA molecule. (Gene Ontology, GO_0080111)
Link: http://amigo.geneontology.org/amigo/term/GO:0080111
